foot polydactyly
Homo sapiens, Harmonizome dataset HPO Gene-Disease Associations

A kind of polydactyly characterized by the presence of a supernumerary toe or toes. (Human Phenotype Ontology, HP_0001829)

Link: http://compbio.charite.de/hpoweb/showterm?id=HP:0001829
Set type: phenotype
Association: gene-phenotype associations by mapping disease genes to disease phenotypes
Measurement: association by data aggregation

Genes (97):
CEP290, DDX59, B9D1, RPGRIP1, PRDM16, BMP4, BBS2, MKKS, ARL6, OFD1, KCNJ8, NEK1, CSPP1, KCNAB2, IFT172, SUMF1, LBR, UFD1, SATB2, B9D2, PTEN, BBS4, FGFR2, TCTN2, PORCN,
AHI1, BMP2, SALL4, KIF7, TMEM231, INPP5E, BBS7, EBP, IFT27, SC5D, GATA4, TCTN3, COMT, DYNC2I1, WDPCP, GABRD, ARVCF, TRIM32, IFT80, CEP41, TCTN1, FNBP4, LZTFL1, PDE6D, TMEM67,
HIRA, BBS12, FLNA, TMEM138, RAB23, TBX1, TTC8, SKI, GLI3, ARL13B, ABCC9, FGFR3, TTC21B, DYNC2I2, MIPOL1, SALL1, DHCR7, CC2D2A, WDR19, SHH, LMBR1, PITX1, BBS1, SMOC1, FGFR1,
TMEM237, DYNC2H1, BBS5, ABCA12, RPGRIP1L, MKS1, TFAP2B, TMEM216, IFT140, CD96, EVC, EFNB1, BBS9, GP1BB, CPLANE1, HOXD13, ROR2, PIK3CA, EVC2, FGF10, ZNF423, BBS10
